# SNUC4

Organism: Homo sapiens
Source: Harmonizome dataset CCLE Cell Line Gene Mutation Profiles
Set type: cell line
Association: gene-cell line associations by mutation of gene in cell line
Measurement: gene mutation by hybrid capture sequencing

cell line derived from large_intestine (Cancer Cell Line Encyclopedia)

Genes (332):
EPHA4, FANCB, ATP8B1, TESK2, TPM3, FN1, MAP3K1, ERG, RIF1, EPHA7, PIK3C2G, NCAPD3, PMS1, CARD11, TNK2, TGFB2, ROBO2, LCP1, TRIB1, DNAH8, HDAC2, PMS2, GUCY2C, CACNB2, ITPR1,
KAT6B, LRRK2, AKAP12, IGFBP5, BTG1, ETV1, NOS2, TTN, FBXW7, HLF, TENM1, TGS1, OBSCN, PDE4DIP, DFFA, MBIP, RPL22, ING1, NR1H2, STAG3, FOXP1, MAPK3, PIK3CG, ADAM32, MSH6,
BRCA1, TRIM33, ADAM22, EPHA6, IL21R, TMEM123, SGK2, MAF, PIK3CA, LIMK2, ULK2, HGF, ARID1A, TNRC6B, CDK11B, FZD1, HERC2, CSMD3, BCL9, KMT2C, RBL1, NCAM1, NUDT10, FGFR2, AXL,
RASGRF1, EIF2AK2, CHD9, RPS6KL1, NF1, TGFBR2, ZNF521, PRRX1, PHF3, PLK2, PTEN, BRSK1, JAZF1, SULF2, TRIM24, NR2F1, SPEN, ROR2, CAMK2A, CERT1, ATP10A, UBR5, MLH1, CASP6, PLEKHA5,
TRRAP, RRM2, TPO, URB2, ADAM29, MLLT3, RHPN2, GHR, PDIK1L, CLPTM1, DST, PAXIP1, FNBP1, CASP8, REL, MGA, EIF5A2, TTBK1, PLK1, CHN1, GRIA3, ULK3, PRKCD, RYK, NPAT,
SCYL2, VDAC1, PAK5, PIK3CB, CTBP2, DMPK, KALRN, SMG1, NIPBL, ATR, ELL, ADAMTS20, NSD1, CHRNA3, KTN1, RANBP9, PTCH2, SYK, GRIN2B, ADCK1, LRRC7, CNTN6, SOS1, RAD50, VEGFC,
RIMS2, RALGDS, OMG, MAP3K4, BAX, BRD3, RHOA, AKAP9, CDK12, ERCC6, HECW1, AKAP6, MTUS2, MAPKAPK3, AXIN2, LRRC2, NUP98, CNTRL, KLK7, SHC1, PRKD1, COL14A1, INHBA, PCDH15, ARHGAP29,
ITPR2, PRKD3, TNFRSF9, NF2, TSSK2, FGFR3, CLTC, ARNT, TCF12, TEC, BLK, TTK, NFKBIA, STRADA, FLNC, NR1H3, DOCK3, NLRP1, KNL1, ILK, ADAM28, RPS6KA5, PAX3, MOK, FANCM,
NTRK1, APC, NIN, NFIA, PRKCH, DIP2C, SEMA3B, EIF4B, ROCK1, CIC, EDNRA, PCM1, LMNA, NEK3, PPARD, MDM2, ADGRG4, MLLT6, SIK2, IL1RAP, PRP4K, ABI1, NAV3, CLTCL1, SPEG,
SLC14A1, CSNK1G3, TPR, MAST4, CXCL12, TP53, LATS2, RAB15, MAP3K7, CREB3L2, MCL1, DACH1, MYLK, CASTOR3P, VRK2, MIEN1, WDHD1, MAP2K6, CCNG1, SPTAN1, EWSR1, LRGUK, BMP2K, ERBB4, ROBO1,
CTLA4, CHD1, PIK3R1, TEK, PARP1, WNK1, THBS3, SIX4, HNF1A, TP63, ASPH, CTSL, EIF2AK4, SIK3, PDCD1, FGFR1, CSF3, NUP153, FANCI, BCL2, EPHA5, BUB1, HAPLN1, ALPK1, INSR,
MSH3, CARS1, TNNI3K, DDX6, RAPGEF2, BRIP1, LRP1, AMHR2, IDH1, BIRC5, NPM1, KCNH2, CEP43, PLK3, CYFIP1, DGKB, PREX2, AAK1, EPHA3, NRBP1, SACS, PBX1, ACVR1C, FSCB, GPC3,
KDM5A, CD40, ALK, CHD8, LNX2, CYLD, CDK3, BIRC6, ROCK2, GLG1, ABCC4, EXT1, SCARA5, MKRN3, NSD2, CTSS, MAML2, PDGFRA, TIE1, TRPS1, ERN2, NOTCH2, HIF1A, MAP3K13, ACVR2A,
PRKCG, ITGA5, RIPK4, NUP210, MASTL, MUSK, AXIN1
